Phenotype: embryonic midgut chamber 3
Species: Drosophila melanogaster
Database: FlyBase phenotype annotations (phenotypic class, or the anatomical structure affected)
Description: Second posterior-most chamber of the embryonic midgut. The anterior boundary of this chamber forms from the midgut constriction 2, and the posterior from the midgut constriction 3.
Identifier: FBbt:00000455
Parent terms: is a embryonic midgut chamber

Genes whose perturbation gives this phenotype (2):
- pnt (pointed): pnt<Δ88> PMID:9521915; pnt<2> PMID:9521915
- Eip75B (Ecdysone-induced protein 75B): Eip75B<18> PMID:8582615
